# KP-1N

Organism: Homo sapiens
Source: Harmonizome dataset Sanger Dependency Map Cancer Cell Line Proteomics
Set type: cell line
Association: gene-cell line associations by differential expression of genes across cell lines
Measurement: protein expression by mass spectrometry

cell line derived from Pancreatic Carcinoma Unknown (Cell Model Passports, SIDM00583)

Higher abundance (100):
- PPP1R14A (protein phosphatase 1 regulatory inhibitor subunit 14A)
- IMP3 (IMP U3 small nucleolar ribonucleoprotein 3)
- MRPS12 (mitochondrial ribosomal protein S12)
- GTPBP10 (GTP binding protein 10)
- SARS2 (seryl-tRNA synthetase 2, mitochondrial)
- PTDSS2 (phosphatidylserine synthase 2)
- DAP3 (death associated protein 3)
- AIFM1 (apoptosis inducing factor mitochondria associated 1)
- EMC1 (ER membrane protein complex subunit 1)
- DDX50 (DExD-box helicase 50)
- AP2A2 (adaptor related protein complex 2 subunit alpha 2)
- MRPS35 (mitochondrial ribosomal protein S35)
- THOC2 (THO complex subunit 2)
- KRR1 (KRR1 small subunit processome component)
- PPP4R2 (protein phosphatase 4 regulatory subunit 2)
- CCDC170 (coiled-coil domain containing 170)
- SUPT5H (SPT5 homolog, DSIF elongation factor subunit)
- PAF1 (PAF1 component of Paf1/RNA polymerase II complex)
- COL1A2 (collagen type I alpha 2 chain)
- KMT2D (lysine methyltransferase 2D)
- TM9SF4 (transmembrane 9 superfamily member 4)
- ARL6IP1 (ARL6 interacting reticulophagy regulator 1)
- SMARCA1 (SNF2 related chromatin remodeling ATPase 1)
- TIMM23 (translocase of inner mitochondrial membrane 23)
- EMD (emerin)
- SLC25A5 (solute carrier family 25 member 5)
- TIMM22 (translocase of inner mitochondrial membrane 22)
- UTP14A (UTP14A small subunit processome component)
- MRPL24 (mitochondrial ribosomal protein L24)
- MRPL37 (mitochondrial ribosomal protein L37)
- POFUT1 (protein O-fucosyltransferase 1)
- ERLIN1 (ER lipid raft associated 1)
- RAB10 (RAB10, member RAS oncogene family)
- HM13 (histocompatibility minor 13)
- TIMM17A (translocase of inner mitochondrial membrane 17A)
- WDR12 (WD repeat domain 12)
- YARS2 (tyrosyl-tRNA synthetase 2)
- NKRF (NFKB repressing factor)
- TIMM50 (translocase of inner mitochondrial membrane 50)
- SAMD4B (sterile alpha motif domain containing 4B)
- SEC63 (SEC63 protein translocation regulator)
- NCAPG2 (non-SMC condensin II complex subunit G2)
- ZNF692 (zinc finger protein 692)
- CERS2 (ceramide synthase 2)
- HOXC10 (homeobox C10)
- FBL (fibrillarin rRNA 2'-O-methyltransferase)
- THOC6 (THO complex subunit 6)
- NDUFB10 (NADH:ubiquinone oxidoreductase subunit B10)
- CCDC171 (coiled-coil domain containing 171)
- WDR43 (WD repeat domain 43)
- RSL1D1 (ribosomal L1 domain containing 1)
- NSDHL (NAD(P) dependent 3-beta-hydroxysteroid dehydrogenase NSDHL)
- PTCD3 (pentatricopeptide repeat domain 3)
- EIF4G2 (eukaryotic translation initiation factor 4 gamma 2)
- SLC30A1 (solute carrier family 30 member 1)
- ABCG2 (ATP binding cassette subfamily G member 2 (JR blood group))
- ANPEP (alanyl aminopeptidase, membrane)
- MRPS7 (mitochondrial ribosomal protein S7)
- ABCC1 (ATP binding cassette subfamily C member 1 (ABCC1 blood group))
- ATP6AP2 (ATPase H+ transporting accessory protein 2)
- APOOL (apolipoprotein O like)
- ZMPSTE24 (zinc metallopeptidase STE24)
- INTS5 (integrator complex subunit 5)
- CCNYL1 (cyclin Y like 1)
- DDX21 (DExD-box helicase 21)
- DDX47 (DEAD-box helicase 47)
- MRPS15 (mitochondrial ribosomal protein S15)
- EPHA2 (EPH receptor A2)
- TMEM126B (transmembrane protein 126B)
- TFB1M (transcription factor B1, mitochondrial)
- EXOSC3 (exosome component 3)
- DDX10 (DEAD-box helicase 10)
- MRPL15 (mitochondrial ribosomal protein L15)
- TRMT10C (tRNA methyltransferase 10C, mitochondrial RNase P subunit)
- PRRC1 (proline rich coiled-coil 1)
- SLC4A7 (solute carrier family 4 member 7)
- FBLL1 (fibrillarin like rRNA 2'-O-methyltransferase 1)
- VAMP7 (vesicle associated membrane protein 7)
- VMA21 (vacuolar ATPase assembly factor VMA21)
- INTS4 (integrator complex subunit 4)
- TRIP12 (thyroid hormone receptor interactor 12)
- MRPL3 (mitochondrial ribosomal protein L3)
- SEMA4B (semaphorin 4B)
- NUP98 (nucleoporin 98 and 96 precursor)
- ESF1 (ESF1 nucleolar pre-rRNA processing protein)
- HEATR1 (HEAT repeat containing 1)
- MRPS27 (mitochondrial ribosomal protein S27)
- POLR3A (RNA polymerase III subunit A)
- ATP6AP1 (ATPase H+ transporting accessory protein 1)
- MFGE8 (milk fat globule EGF and factor V/VIII domain containing)
- PTCD1 (pentatricopeptide repeat domain 1)
- RHOG (ras homolog family member G)
- SLC25A22 (solute carrier family 25 member 22)
- COL18A1 (collagen type XVIII alpha 1 chain)
- NOL11 (nucleolar protein 11)
- FAF2 (Fas associated factor family member 2)
- CD70 (CD70 molecule)
- COX20 (cytochrome c oxidase assembly factor COX20)
- WAPL (WAPL cohesin release factor)
- TMEM41B (transmembrane protein 41B)

Lower abundance (98):
ADAM15, ADD3, AIFM2, ALG13, ALG3, ANKHD1, AP3D1, ATXN10, BAX, BCAR3, BIN1, BOD1L1, BRD8, C11orf16, CBR3, CCAR2, CCDC97, CD63, CDK16, CNN3, CNTN5, COG5, COG6, COMMD3, COMMD9,
CREG1, CUL2, DACT3, DHRS4, DNLZ, EEA1, ERCC3, ERLIN2, FCHSD2, FN3K, FZD6, GAPVD1, GID8, GPR45, HECTD1, IFI16, IMPDH1, ISCU, ITSN1, LARP4B, LOC100507393, LOC105376797, LTV1, LYRM4, LYRM7,
MAPKAPK5, MBD1, MCC, NAA40, NEMF, NT5C3A, NTMT1, NUDT3, OTUD6B, PBRM1, PDCD2, PDE6D, PDLIM2, PHLDB2, PHPT1, PKN1, PLCH1, PPIL2, PRPSAP2, PSMB8, PTPN2, RANBP6, RNMT, ROCK2, RPE,
RPP25L, RREB1, RWDD1, SIPA1L1, SLK, SMARCA4, SNRPF, SNX4, SSX8P, STK10, STK38, TAB1, TACC3, TAF9, THEM4, TNPO2, TRAPPC3, TRIQK, TSC22D4, TUB, UCP1, UNC93B1, ZC3H4

Link: https://cellmodelpassports.sanger.ac.uk/passports/SIDM00583
